Organism: Rattus norvegicus
Source: Gene Ontology annotations
Aspect: biological process
Evidence codes: ISO sequence orthology

Genes annotated directly (1):
- Pnp (purine nucleoside phosphorylase): involved in, ISO

Shown not to apply (1):
- Mtap (methylthioadenosine phosphorylase): involved in, ISO

GO term: nicotinamide riboside catabolic process
The chemical reactions and pathways resulting in the breakdown of nicotinamide riboside, the product of the formation of a glycosidic bond between ribose and nicotinamide.
Identifier: GO:0006738
Synonyms: N-ribosylnicotinamide catabolic process; nicotinamide riboside breakdown; nicotinamide riboside catabolism; nicotinamide riboside degradation
Parent terms: is a nicotinamide riboside metabolic process; is a pyridine nucleoside catabolic process
